Organism: Rattus norvegicus
Source: Rat Genome Database disease ontology annotations
Evidence codes: ISO sequence orthology

Genes annotated directly (1):
- Tnni3 (troponin I3, cardiac type): ISO from CTD; ISO from OMIM; ISO from ClinVar PMID:11735257

Disease: dilated cardiomyopathy 1FF
A dilated cardiomyopathy that has material basis in mutation in the TNNI3 gene on chromosome 19q13.42.
Identifier: DOID:0110459
Synonyms: CMD1FF
Parent terms: is a monogenic disease; is a dilated cardiomyopathy
